MAL
Homo sapiens, Harmonizome dataset Pathway Commons Protein-Protein Interactions

mal, T-cell differentiation protein. The protein encoded by this gene is a highly hydrophobic integral membrane protein belonging to the MAL family of proteolipids. The protein has been localized to the endoplasmic reticulum of T-cells and is a candidate linker protein in T-cell signal transduction. In addition, this proteolipid is localized in compact myelin of cells in the nervous system and has been implicated in myelin biogenesis and/or function. The protein plays a role in the formation, stabilization and maintenance of glycosphingolipid-enriched membrane microdomains. Down-regulation of this gene has been associated with a variety of human epithelial malignancies. Alternative splicing produces four transcript variants which vary from each other by the presence or absence of alternatively spliced exons 2 and 3. [provided by RefSeq, May 2012] (NCBI Entrez Gene Database, 4118)

Link: http://www.ncbi.nlm.nih.gov/gene/4118
Set type: interacting protein
Association: protein-protein associations from low-throughput or high-throughput protein-protein interaction data
Measurement: association by data aggregation

Genes (8):
BTK, LYN, MYD88, PIK3R1, PTK2, SRC, SYK, USP7
